FOSL2 A549 HG19
Homo sapiens, ChEA3, ENCODE ChIP-seq library

Content: genes bound by the factor in one ENCODE ChIP-seq experiment

Putative targets (1251):
AGFG1, RIN1, YTHDC2, NUDT19, EIF4G2, PPP2CB, COPS5, FASTKD4, TPD52L2, ATR, VTRNA1-3, TIMMDC1, MRPL11, KLHL20, SCAMP3, IL31RA, SASS6, SEC16B, MRPL48, DGUOK, MMP10, PTRHD1, DPY19L4, CYCS, MRPL13,
HIGD2A, TMEM160, HEATR1, SNRPA, ARL1, INTS4, NEK9, TARBP2, SAT1, TOR2A, EXOSC4, NCOR1, ATP5MF, OXTR, NME1-NME2, POLR3D, SLC33A1, ARHGAP24, POLR3A, PSMC3IP, BBS10, MARCHF7, RNF167, AKR1B15, TMEM147,
RAET1L, SRSF5, PTCD2, TIMM17A, MYBBP1A, MTERF1, PPP1R35, GNPTG, SFN, ZMIZ1, PLOD2, MTIF2, UBALD1, COMMD4, BLOC1S2, F2RL1, TMCO1, NBR2, TGOLN2, FASTKD5, LENG8, RPS15, HPD, ZNF696, CCNC,
LAS1L, PPIEL, VPS28, RBM19, AFMID, TMEM79, ARMC1, TATDN3, UTP3, GPN3, MIR3936, PPIL3, CCDC77, HIBCH, DPH7, TUBA1C, GLRX, TRIAP1, CRYBB2P1, ITPR1, PDE4A, NMT1, MED23, CYTOR, CCDC43,
CALM2, SFT2D3, RSRC2, SCAF11, RPS12, KHK, STRADA, SF3A3, BAX, ERLIN2, ZNF805, FAHD1, SELENOT, LACTB2, S100A10, MDP1, ECM1, CALD1, PPP2R3B, DENND4A, GTF3C3, RIC8A, ARL2-SNX15, HIC1, ZNF394,
COPS2, SLC35A4, ZNF174, ECH1, SIRT2, COQ10B, BMS1P4, KAT7, SEC13, MARS1, TSNAX-DISC1, JUNB, EIF5B, CYB5D1, RPL37, SPRED2, VIM, HAVCR1, MIR320A, RPS16, GPS2, KBTBD4, RPL13, RANBP2, MRPL16,
PRR13, SEC11A, EWSR1, FNIP1, ADAM17, NSRP1, SUPT5H, PART1, SNHG3, IGF2BP3, NDUFV1, TMBIM6, ICE2, TMEM41B, SLC25A16, ASXL2, ZNF384, SNORD114-29, ZNF764, SP3, PARP2, KPTN, MRPS12, TEFM, CHCHD7,
HSP90AB1, EPHA2, UBXN4, PSAT1, DUS1L, COASY, B9D2, NSMCE2, TPI1P2, CCDC57, JUN, RPL27, GRN, PLAUR, SERPINB8, EDC4, MFAP1, AZIN1, MIR4638, DNAJC27-AS1, AMD1, RCE1, TM9SF4, SEC61B, GPR39,
SRPX2, GOSR1, ATAD2, ESF1, HEXA, FADD, RMRP, AP4E1, DNAJB2, AQR, RAD52, MRPL27, QTRT2, ZNF252P, TXNDC9, PLEKHG4, ABCA15P, COQ4, COA3, CREBL2, CLTC, KANSL3, H4C1, ID2, ZNF655,
LRRC59, VMP1, NOTCH2NLA, FIZ1, PRR11, MEF2A, PNPO, NABP1, FKBP10, CCDC47, PTPA, CHMP4B, IER5L, ZXDB, G6PC3, HNRNPAB, API5, GCNT3, EFTUD2, KLC1, MPV17, PAFAH1B3, SMARCA2, RGS5, VWA5A,
MRPL30, STX16, EIF3F, GLB1, SLC30A5, TAF5, KIF21A, DBF4B, ANKRD46, CLK1, ZNF446, ZNF461, CRADD, RPS27, KCTD5, SF3B2, PIH1D1, VPS72, ZNF276, POLR2J4, VPS25, NFKBIA, AGR2, CIB1, IER5,
NCSTN, NR1H2, SLC7A11, CAPRIN1, SF3B3, CCT7, PNKP, SNORD114-21, RFXANK, ZNF227, RPL29, SNRPE, THSD1P1, EIF5, LUC7L, LIG1, CEP290, PRPSAP1, TSLIG3C, PTP4A1, TRMT1, FBXO34, CEP120, CCDC9, ACOX1,
TLR6, TUT1, MIR4645, EIF5A, NBL1, ZC3H12D, RPS14, GNPDA1, NOC4L, CHP1, GFM2, KIF11, NOLC1, CHMP2A, SRSF1, METAP2, NF1, EIF2D, NOP2, S100A6, LSM10, DDX18, OSGIN1, ZC3H15, INAFM1,
NUMB, PRNP, NDUFS3, EIF2B3, TEN1, ZKSCAN5, MIRLET7A2, CSTF2T, RAB10, DCAKD, ABCB6, FDXACB1, PRKAG1, PSMC4, APRT, RNFT2, TFPI2, TMSB4X, MIR663A, SLC30A6, RPL7A, POR, UBB, CWC27, ADGRF4,
NDUFB1, PSMA4, RRP15, AXDND1, CDK4, AIFM2, ATP5MC1, RCC1, SERPINB9P1, EXD3, YPEL4, RRP12, TNFRSF1A, ZC3H6, RBM28, UPP1, DUSP23, CCND1, SSBP1, CDK11A, RNF216, HPS5, TGS1, JMJD4, HSPE1-MOB4,
AAGAB, TFAP4, RPLP1, PSMG3-AS1, GINS3, CCN2, DRG2, CLCF1, UBXN1, SLC38A10, MIR1908, DIMT1, MIR423, MAFF, ZNF668, LEKR1, PSMD5, NME1, GFM1, WDR25, CPNE1, TMEM106B, CIZ1, UTP6, TEAD1,
SNRPB2, SOX13, TK1, RPL37A, C2CD5, CLCN3, SLC39A10, RPS15A, TTC1, ATG9A, SURF6, NSA2, SAP30BP, BIRC3, HOXB7, VPS37B, KCTD11, AURKAIP1, FGA, OGT, PPP6C, ATPSCKMT, CPSF3, AKT3, ADM,
ENY2, H4C3, FLRT3, COPS7B, NCEH1, AATF, DZANK1, NAA16, SIRT4, MLF2, MYOF, DDX41, H1-3, RNASEH1-DT, MRPL44, NOP58, ABT1, RHBDD3, FBF1, RBMX, CNTD1, PXT1, CACYBP, H4C8, TCP11L1,
HMGA1, ZNF268, TRMT112, PLAA, GALK2, SGMS2, HIRIP3, RSL24D1, AXL, MED25, SNHG5, ANKZF1, TRIP4, KDM4C, SLC45A4, NUDCD1, LRRC8E, NOXA1, MGST3, SNORA57, NR1D1, CHRNA9, MAT2A, PIGO, PAK4,
NKIRAS2, YJU2, CARD8, RAB30, TLCD1, DNLZ, BRCA1, LINC00114, LBX2, TNFRSF10A, CDK11B, SKP1, RACK1, SH3GL1, PCID2, LARS1, DENR, TENT5B, SCARNA2, NFYC, RPL26, PTMA, MED17, CUL4A, HSPA2,
ITGA5, PPP4R3A, ZNF233, CCDC121, LEO1, ZNF282, CA9, SNHG15, TNPO3, IFT38, COQ10A, FBXW2, APOH, ZBED8L, ABCA17P, RHBDD1, BTG1, NUP205, SNORD114-5, NIP7, CCDC191, OPA1, AVPI1, PAFAH2, SRI,
GNG5, GRPEL2, NPLOC4, SPATA12, RPS26, GSTCD, SRRT, LUC7L3, KCNN4, MIR3190, DHX40, MAMLD1, RAB27B, EID3, EIF3J, KHDC4, MRPS16, SNORD114-22, PIGL, DCAF10, POC5, SPATA41, STXBP4, TCHP, FNTB,
MDC1, ZSCAN32, ARL8B, ZKSCAN1, ATG5, KIF20B, ITGB3BP, TSFM, H2BC12, GOLGA1, POLD3, KRTCAP2, UBE2B, MMP19, TIMP1, SRP54, RSAD1, LYPD1, CD2BP2, CDC25B, PPCDC, VEZT, COQ5, INO80C, HAX1,
CENPO, HILPDA, PHLDA1, CASC3, ATF6, ATPAF2, PWP1, URM1, CD68, CEP95, BORCS5, GATC, MED11, OGFOD2, DMAP1, CPA4, RPPH1, RPSAP52, LAMB1, COQ8B, TOMM22, CWC25, NANP, SNAPC5, HEXB,
ALG10B, RAB4B, MAP3K11, EEF2K, NIF3L1, SREK1IP1, TRUB2, VPS33A, SCNM1, EXOSC6, VTRNA1-1, HAGH, THAP8, CKS1B, WBP4, APBB3, STX16-NPEPL1, DSTYK, DDX55, ZDHHC17, ACTR6, HMG20A, POLR2I, MRPL24, BRF2,
CD55, WDR59, SH3RF2, RPL8, MIR3175, SNORD12C, U2AF2, MIR583, PSMB4, SNHG1, UNC45A, MIR4521, DYRK1B, BDP1, KDM1A, RPL4, MITD1, WDR75, USPL1, KBTBD7, TBC1D17, UNK, EFCAB7, SNORD25, WWTR1-AS1,
ADPRS, ANAPC2, KRT80, COX11, PTRH2, TMTC3, RPL36, LSM3, RRM1, TBC1D19, NEURL2, XTBD1, ARL4D, ELF3, SNORD60, FBXO24, SYAP1, LMNB1, MDH2, C2CD3, CHEK2, TMEM101, RAB39B, GLS, TARS1,
KCTD20, EPCAM, IQCH, SNORD1C, IPO4, FBXO36, STYXL1, EIF4A2, HSPD1, WDR31, MRPL40, TRIM6, OSMR, RBM14, HOXC10, NAGK, NUP214, RRS1, ANKRD1, EEF2, MNAT1, TIGD1, GIN1, INSL4, EIF4E2,
SDAD1, NFX1, REXO4, SCAMP2, PHAX, SPTY2D1, FAM111B, GOSR2, NUP107, TM4SF19-DYNLT2B, MRPL33, TUFM, ITGB1BP1, SPOCD1, ZNF335, NFAT5, ERP29, H1-10-AS1, RPL28, POLR3F, RPTOR, CRBN, ADCK5, PSMD9, TBL1X,
CAMK2D, TSNAX, MC1R, IGHMBP2, DST, CDHR4, H4C4, RBM12, CYFIP1, MATCAP2, ISG20, OSBP, ANP32E, ZFAND2A, WARS1, COPS4, RNU11, ZCCHC8, WDR11, COX16, COX7A2L, RPS9, RPH3AL, WASHC4, SKA2,
METTL1, MRPS15, CLNS1A, BAG3, PEX12, LY6K, BBC3, TMEM179B, SF3A2, WASHC5, APTX, MRPL35, SHF, SNRPA1, PARK7, ALG2, PPP1R14A, THAP5, XPC, DCP1A, POLR2C, WDR55, KDM5A, LOH12CR2, DDX21,
SNRNP27, INO80B, P4HTM, RAPGEF3, MTG2, COXFA4, BABAM1, EPN1, EXOC8, TEN1-CDK3, UQCRQ, MPHOSPH10, EIF3A, TRMT13, DRAP1, DVL2, ZNF143, TOMM20, DMAC2, FANCD2, TFE3, TCEANC, DCTN1, PTGS2, EIF1AD,
SEC61G, YWHAE, SNX24, USP30, SMARCD2, SAE1, ALG13, RBSN, ZNF217, LPXN, BANF1, RGL2, VAMP1, FANCG, POLR2M, MRPL38, MEAK7, CPSF2, UBA2, CTU1, KAT8, TUBA1A, CNPY2, H2BC11, MIR4754,
CUEDC1, TMEM68, RNU12, ZNF546, KLHL27, CCNI, KDM3A, TPRKB, TIPARP, ZMPSTE24, EIF3I, ZC3H10, CCT3, EMG1, SRRM1, DNAAF10, U2SURP, H1-10, ORMDL3, GLOD4, RPL24, LRRC8A, HADHB, IDE, CTR9,
SNHG7, PUM3, CENPU, TMEM143, RPAP3, DDI2, NARF, ALKBH3, INTS12, SDHAF1, TM4SF19, NUP133, PAF1, APEX1, PRPF31, ANAPC16, ZNF3, MRPS27, PHB2, CDK5RAP1, MIR1208, TMEM87B, ZBTB4, UBXN6, SMAD6,
FBXW5, PCM1, DNAJB9, RPL31, PRPF6, RPL26L1, MYO1E, CHRAC1, CCDC159, TFB2M, RPS2, NPC1, BCL2L12, ZNF837, B3GAT3, TOR3A, GARS1, SNRPB, PSCA, BLOC1S1, TMEM18, FBXO22, KLHL4, GPBP1, RPL3,
UBE3B, SAAL1, RPS3, USP39, LINC00473, CNP, PSMD1, TTC19, TBX3, GPR87, GDF15, SAR1B, ACOT13, TTC32, SOCS3, H2AC12, TUBB3, RBM14-RBM4, RAB5B, PSMC5, MTMR9, UTP25, PGS1, ATP5MF-PTCD1, TYSND1,
LNPEP, FBXL9P, DPP9, TFPT, TRIP6, TMEM91, INO80B-WBP1, NBPF1, NDUFA13, RPS7, VIRMA, TAMM41, POP4, RPLP0, OSGEP, TSC1, TCF12, GYS1, PUS1, ATG16L1, SRSF4, ENDOG, RELT, PSMB7, SARAF,
FBXO46, THAP1, ZSCAN21, GAS5, PRECSIT, GADD45B, ETNK1, EFHD1, TMEM65, WDR24, INTS10, IPPK, EIF4A1, PAN2, LARP4, FADS2, ZFP14, NUF2, ZNF593, ATP6V1D, TOMM70, LINC00313, DNAJC2, RPS6, COMMD2,
MED22, MRM3, ATP5ME, UBE2H, SUPT7L, TOB2, ELAC2, ABCC2, RND1, DET1, SUCLG1, CDC73, KAT5, ACTN4, KRR1, ARL6IP1, GBP2, MCOLN1, TMEM234, MRPS33, PSAP, DEDD2, INTS5, IMP3, BZW1,
THAP10, UQCRC2, MIEN1, PHF23, CSTF1, ZDHHC7, LAMC2, IL6R, COX20, MRPL3, AKT1S1, CAPNS1, DHX8, IFRD1, DNAJB12, CDK12, CSKMT, ZBED5, CAVIN1, SYMPK, CARD8-AS1, LRRC49, NMNAT1, DGAT1, PSMG3,
IKBKG, LRRC41, F3, TMED2, PANK2, ST7-AS1, HSPA5, KCTD10, POLR2A, HSCB, SRP68, GPR3, ELL2, TUBG2, RPP14, RPL10A, ZMAT2, MCEE, VRK3, SLC39A9, ADPGK, RBMXL1, NEBL, GUSB, NUFIP2,
ILF2, RECQL5, SVIL, DHRS13, AKR1B1, ZNF34, DNAJC9, PRMT5, CSNK1G1, MRPL58, ABHD2, PSME3, GTPBP10, ATP6V0D1, MTERF4, DTL, ZNF789, RTTN, AP1G1, CDKL3, SSNA1, NOL10, ZNF770, STOML2, TRMT61B,
BCL9L, RHOB, ELP3, VAMP4, ARNT, MFSD1, WDPCP, RNU4ATAC, TVP23B, GGCX, CAV1, NRP1, NUCLEOLIN, NOP53, THAP9, UCHL5, ENDOV, PLD3, AURKA, CYB5B, APOBEC3B, RNF34, UBOX5, ARL2, MIR3191,
PIP5K1A, RAD51C, MAPK7, F2RL2, MZF1, ALDH16A1, SMG8, ANKRD40, ALKBH2, NKIRAS1, NSL1, NAA20, GTF2H3, PCYT1A, UIMC1, JPT1, R3HCC1, CCDC61, ASF1A, PDE12, EEF1A1, PDAP1, POLR1G, THADA, PLP2,
GLIPR1L2, DSTN, FEM1B, VCL, SLC38A2, HSPE1, FOSL1, MTF2, RND3, PCMT1, MRPL42, ADORA3, AGPAT4, HRH1, SNHG9, EIF3M, ENO2, SARS2, DDX46, NUP85, ZNF8, CIAO3, BCAR1, ZNF581, UBQLN1,
H3C2, LPIN1, GTF3C5, DDIT3, FRA10AC1, ZNF26, SUPT4H1, MED18, SNRPD2, POLR1H, TRIM5, ZNF260, RBM25, CNPY4, RPL38, TMEM184A, SNORA17A, RBL1, EIF3G, RMND1, DKK1, MRPL46, NRBP1, DYNLL1, SLC4A1AP,
PPP1CC, TGFB2, ST20, POFUT3, ZNF629, RAB11A, SCO1, MET, NOCT, GON4L, NQO1, MRPS11, ABCB8, DHRS3, RAB4B-EGLN2, KDM3B, ANAPC10, GALM, HAUS2, COG8, H2BC18, NOSIP, TOMM6, EIPR1, XRCC2,
SLC1A5, CTNNB1, ALG10, SHC1, MRM1, FUS, ZNF786, ESYT1, ABHD12, PAIP2, KYAT3, KYAT1, SNHG12, TIMM22, MBTPS2, HINT3, GTF2H1, MRPL21, EIF3K, IREB2, TNFRSF10B, C1RL, ZBTB11, DDX51, RPS29,
CLPB, MKRN2, ELF1, LRRC57, FOSL2, ZFYVE27, MAGOHB, BCKDHA, KMT5A, EIF2B1, CCT4, ADAT2, ZNF646, GBA1, TMEM94, DNAJC7, GEMIN7, HAUS6, ZNF148, LACTB, POLE3, DNAJC27, KIF18B, ARL14, ZNF569,
BLTP3B
